MICROVILLUS
Homo sapiens, Enrichr library COMPARTMENTS Curated 2025

Set type: proteins located in a subcellular compartment
Resource: https://compartments.jensenlab.org/Search

Genes (58):
AMN, ANGPT1, ANKS4B, AOC3, ATP6V1B1, CALML4, CBLIF, CD44, CDHR2, CDHR5, CLIC4, CLRN1, CUBN, ENPP7, ESPN, EZR, FSCN1, FSCN3, GRXCR2, HYAL2, ICAM2, ITGAV, ITGB3, JAM3, LRRK2,
MSN, MYO1A, MYO1B, MYO1D, MYO1E, MYO1F, MYO1G, MYO1H, MYO7A, MYO7B, NHERF1, PDGFA, PDPN, PODXL, PPP1R9B, PROM1, PROM2, RAPGEF3, RDX, S100P, SLC38A4, SLC6A6, SLC7A5, SLC7A8, SPEF1,
STARD10, SYTL1, TBC1D10A, TEK, TPRN, USH1C, VCAM1, VIL1
